Organism: Danio rerio
Source: Gene Ontology annotations
Aspect: biological process
Further genes annotated only to more specific terms: 1086
Evidence codes: IBA biological aspect of ancestor; IEA electronic annotation; ISS sequence or structural similarity

Genes annotated directly (2):
- lamc1 (laminin subunit gamma 1): involved in, IBA; IEA
- ptf1a (pancreas associated transcription factor 1a): involved in, ISS

Genes annotated directly: involved in, IEA (44):
- fyna (FYN proto-oncogene, Src family tyrosine kinase a)
- foxa (forkhead box A sequence)
- dlx4b (distal-less homeobox 4b)
- hivep2b (HIVEP zinc finger 2b)
- yes1 (YES proto-oncogene 1, Src family tyrosine kinase)
- foxq1a (forkhead box Q1a)
- shha (sonic hedgehog signaling molecule a)
- col12a1a (collagen, type XII, alpha 1a)
- foxl3 (forkhead box L3)
- dlx4a (distal-less homeobox 4a)
- fynb (FYN proto-oncogene, Src family tyrosine kinase b)
- foxe1 (forkhead box E1)
- ccm2 (CCM2 scaffold protein)
- smo (smoothened, frizzled class receptor)
- foxl2b (forkhead box L2b)
- ccm2l (CCM2 like scaffold protein)
- shhb (sonic hedgehog signaling molecule b)
- lmo4lb (LIM domain only 4-like b)
- foxd3 (forkhead box D3)
- foxa2 (forkhead box A2)
- tgfb5 (transforming growth factor, beta 5)
- insm1a (INSM transcriptional repressor 1a)
- col12a1b (collagen, type XII, alpha 1b)
- foxd1 (forkhead box D1)
- wnt7bb (wingless-type MMTV integration site family, member 7Bb)
- si:rp71-45k5.2 (si:rp71-45k5.2)
- lrp5 (low density lipoprotein receptor-related protein 5)
- dlx1a (distal-less homeobox 1a)
- wnt7ab (wingless-type MMTV integration site family, member 7Ab)
- foxi3b (forkhead box I3b)
- foxq1b (forkhead box Q1b)
- src (SRC proto-oncogene, non-receptor tyrosine kinase)
- foxc1b (forkhead box C1b)
- klhl12 (kelch like family member 12)
- foxc1a (forkhead box C1a)
- yrk (Yes-related kinase)
- wnt7ba (wingless-type MMTV integration site family, member 7Ba)
- foxq2 (forkhead box Q2)
- dlx6a (distal-less homeobox 6a)
- gsc (goosecoid)
- foxi3a (forkhead box I3a)
- lmo4la (LIM domain only 4-like a)
- foxd2 (forkhead box D2)
- spaw (southpaw)

Genes annotated directly: involved in, IBA (14):
lama3 lamb1b lamb2 lamb2l lamb4 lamc2 lamc3 nr5a2 ntn5 ntng1a ntng2a si:ch211-158d24.2 si:ch211-241e1.3 ush2a

GO term: tissue development
The process whose specific outcome is the progression of a tissue over time, from its formation to the mature structure.
Identifier: GO:0009888
Synonyms: histogenesis
Parent terms: is a anatomical structure development
Child terms with annotated genes: ectoderm development (16); endoderm development (37); mesoderm development (72); digestive tract mesoderm development (1); epidermis development (92); biomineral tissue development (39); tissue morphogenesis (429); lateral line development (88); hypochord development (2); epithelium development (739); mesenchyme development (144); muscle tissue development (171); connective tissue development (119); ganglion development (7); hypoblast development (1); cardiac jelly development (4)
